# Macrophages, Retina

Organism: Mus musculus
Source: singleCellBase
Tissue: Retina

Markers, PMID 32734440 (8):
- H2-Eb1 (histocompatibility 2, class II antigen E beta)
- H2-Aa (histocompatibility 2, class II antigen A, alpha)
- Tgfbi (transforming growth factor, beta induced)
- H2-DMb1 (histocompatibility 2, class II, locus Mb1)
- Cd74 (CD74 antigen (invariant polypeptide of major histocompatibility complex, class II antigen-associated))
- Ctsc (cathepsin C)
- Il1b (interleukin 1 beta)
- H2-Ab1 (histocompatibility 2, class II antigen A, beta 1)

Markers, PMID 31843893 (8):
Tmem119, Slc2a5, Trem2, P2ry12, Aif1), Fcrl2, Iba1, Hexb

Markers, PMID 31843893 (9):
- Atp6v0d2 (ATPase, H+ transporting, lysosomal V0 subunit D2)
- F7 (coagulation factor VII)
- Fabp4 (fatty acid binding protein 4, adipocyte)
- Hexb (hexosaminidase B)
- Mmp12 (matrix metallopeptidase 12)
- Mmp13 (matrix metallopeptidase 13)
- Pla2g2d (phospholipase A2, group IID)
- Tmem26 (transmembrane protein 26)
- Trem2 (triggering receptor expressed on myeloid cells 2)

Markers, PMID 31843893 (10):
Adrb2, Bmp2, Cxcl2, Fcrl2, Gm31243, Hgsnat, Hpgd, Lyve1, Pf4, Xylt2

Subtypes: Inflammatory macrophages; Macrophage_microglia; Monocyte-derived macrophages; Perivascular macrophage
Papers: Single-cell transcriptome analysis of the Akimba Mouse retina reveals cell-type-specific insights into the pathobiology of diabetic retinopathy | Comprehensive analysis of a Mouse model of spontaneous uveoretinitis using single-cell RNA sequencing
